# autosomal recessive chronic granulomatous disease 1

Organism: Rattus norvegicus
Source: Alliance of Genome Resources disease annotations
Evidence codes: IEA electronic annotation

A chronic granulomatous disease characterized by autosomal recessive inheritance that has material basis in mutation in the NCF1 gene on chromosome 7q11.23.

Associated genes (1):
- Ncf1 (neutrophil cytosolic factor 1): implicated via orthology, IEA based on NCF1 (Hsa), Ncf1 (Mmu)

Identifier: DOID:0070192
Synonyms: autosomal recessive chronic granulomatous disease cytochrome b-positive type I; CDG1; CGD1; CGD, autosomal recessive cytochrome B-positive, type I; chronic granulomatous disease due to deficiency of NCF-1; chronic granulomatous disease due to NCF1 deficiency
Parent terms: is a autosomal recessive disease; is a chronic granulomatous disease
